phosphotyrosine residue binding
Gallus gallus, Gene Ontology annotations

Binding to a phosphorylated tyrosine residue within a protein.

Identifier: GO:0001784
Parent terms: is a protein phosphorylated amino acid binding
Aspect: molecular function
Evidence codes: IBA biological aspect of ancestor; IEA electronic annotation

Genes annotated directly (3):
- GRB2 (growth factor receptor bound protein 2): enables, IBA; IEA
- PTPN6 (protein tyrosine phosphatase non-receptor type 6): enables, IBA; IEA
- SHB (SH2 domain containing adaptor protein B): enables, IBA; IEA

Genes annotated directly: enables, IEA (26):
ABL1, ABL2, BCAR3, CBL, CBLB, CRK, CRKL, FGR, HCK, LCK, LDLRAP1, LOC107050724, LOC107051846, MAPK3, NCK1, PIK3R1, PIK3R2, PTPN3, PTPN5, SH2D3C, SH3BP2, SHC1, SHC3, SOCS3, STAP1,
YES1

Genes annotated directly: enables, IBA (8):
- GRAP2 (GRB2-related adaptor protein 2)
- GRAPL (GRB2 related adaptor protein like)
- LOC419429 (protein tyrosine phosphatase, non-receptor type 11-like)
- SAMSN1 (SAM domain, SH3 domain and nuclear localization signals 1)
- SHD (Src homology 2 domain containing transforming protein D)
- SHE (Src homology 2 domain containing E)
- SHF (Src homology 2 domain containing F)
- SLA2 (Src like adaptor 2)
